GO term: oxidoreductase activity, acting on paired donors, with incorporation or reduction of molecular oxygen, NAD(P)H as one donor, and incorporation of one atom of oxygen
Species: Candida dubliniensis CD36
Database: Gene Ontology annotations
Description: Catalysis of an oxidation-reduction (redox) reaction in which hydrogen or electrons are transferred from NADH or NADPH and one other donor, and one atom of oxygen is incorporated into one donor.
Identifier: GO:0016709
Parent terms: is a monooxygenase activity; is a oxidoreductase activity, acting on paired donors, with incorporation or reduction of molecular oxygen
Child terms with annotated genes: N,N-dimethylaniline monooxygenase activity (5)
Aspect: molecular function
Evidence codes: IEA electronic annotation

Genes annotated directly (1):
- COQ6 (putative N,N-dimethylaniline monooxygenase): enables, IEA

Further genes annotated to more specific terms (5):
CD36_18330, CD36_85770, SSP96, CD36_22100, FMO1
